Organism: Xenopus laevis
Source: Gene Ontology annotations
Aspect: biological process
Evidence codes: ISS sequence or structural similarity

Genes annotated directly: acts upstream of or within, ISS (4):
- ppp1r10.S (protein phosphatase 1 regulatory subunit 10 S homeolog)
- rnf168.L (ring finger protein 168, E3 ubiquitin protein ligase L homeolog)
- rnf8.L (ring finger protein 8, E3 ubiquitin protein ligase L homeolog)
- rnf8.S (ring finger protein 8, E3 ubiquitin protein ligase S homeolog)

GO term: negative regulation of transcription elongation by RNA polymerase II
Any process that stops, prevents, or reduces the frequency, rate or extent of transcription elongation, the extension of an RNA molecule after transcription initiation and promoter clearance by the addition of ribonucleotides, catalyzed by RNA polymerase II.
Identifier: GO:0034244
Synonyms: negative regulation of RNA elongation from RNA polymerase II promoter; negative regulation of transcription elongation from RNA polymerase II promoter
Parent terms: is a negative regulation of DNA-templated transcription, elongation; is a regulation of transcription elongation by RNA polymerase II
Regulates: negatively regulates transcription elongation by RNA polymerase II
